Mesosome
Homo sapiens, Enrichr library Jensen COMPARTMENTS

Set type: proteins located in a subcellular compartment
Resource: http://compartments.jensenlab.org/

Genes (10):
ACSM1 COL18A1 COLEC12 CYP26A1 CYP2C8 ERVW-1 GYS1 LYZ MGAM MGAT4C
